Set: MP_HYPORESPONSIVE_TO_TACTILE_STIMULI
Species: Mus musculus
Database: MSigDB 2026.2.Mm, Mammalian Phenotype Ontology
Description: reduced reflex action normally induced by touch or pain
Exact source: MP:0005498

Members (46):
- Adcy1 (adenylate cyclase 1)
- Asic3 (acid-sensing ion channel 3)
- Bambi (BMP and activin membrane-bound inhibitor)
- Bbs2 (Bardet-Biedl syndrome 2)
- Bbs4 (Bardet-Biedl syndrome 4)
- Cacna1a (calcium channel, voltage-dependent, P/Q type, alpha 1A subunit)
- Cacna1b (calcium channel, voltage-dependent, N type, alpha 1B subunit)
- Cckbr (cholecystokinin B receptor)
- Cfap276 (cilia and flagella associated protein 276)
- Clp1 (CLP1, cleavage and polyadenylation factor I subunit)
- Cpe (carboxypeptidase E)
- Drgx (dorsal root ganglia homeobox)
- Eps15l1 (EGFR pathway substrate 15-like 1)
- Erbin (Erbb2 interacting protein)
- Esr1 (estrogen receptor 1 (alpha))
- Esr2 (estrogen receptor 2 (beta))
- Flnc (filamin C, gamma)
- Gabbr1 (gamma-aminobutyric acid type B receptor subunit 1)
- Hoxb13 (homeobox B13)
- Kcnip3 (Kv channel interacting protein 3, calsenilin)
- Kif1a (kinesin family member 1A)
- Kmt2d (lysine (K)-specific methyltransferase 2D)
- Lpar5 (lysophosphatidic acid receptor 5)
- Lpcat2 (lysophosphatidylcholine acyltransferase 2)
- Madd (MAP-kinase activating death domain)
- Mgll (monoglyceride lipase)
- Mrgprd (MAS-related GPR, member D)
- Myt1l (myelin transcription factor 1-like)
- Ndufs4 (NADH:ubiquinone oxidoreductase core subunit S4)
- Pcsk2 (proprotein convertase subtilisin/kexin type 2)
- Prokr1 (prokineticin receptor 1)
- Prx (periaxin)
- Rab18 (RAB18, member RAS oncogene family)
- Shank3 (SH3 and multiple ankyrin repeat domains 3)
- Slc12a5 (solute carrier family 12, member 5)
- Slc5a7 (solute carrier family 5 (choline transporter), member 7)
- Slc6a9 (solute carrier family 6 (neurotransmitter transporter, glycine), member 9)
- Sod1 (superoxide dismutase 1, soluble)
- Spp1 (secreted phosphoprotein 1)
- Stoml3 (stomatin (Epb7.2)-like 3)
- Tacr1 (tachykinin receptor 1)
- Tlr4 (toll-like receptor 4)
- Tmem87a (transmembrane protein 87A)
- Trpa1 (transient receptor potential cation channel, subfamily A, member 1)
- Tsc1 (TSC complex subunit 1)
- Tshz3 (teashirt zinc finger family member 3)
